Organism: Homo sapiens
Source: Gene Ontology annotations
Aspect: cellular component
Evidence codes: IBA biological aspect of ancestor; IDA direct assay; IEA electronic annotation; ISS sequence or structural similarity

Genes annotated directly (10):
- GOLGA5 (golgin A5): is active in, IBA | located in, IDA PMID:12538640
- RAB30 (RAB30, member RAS oncogene family): is active in, IBA | located in, IDA PMID:22188167
- STX16 (syntaxin 16): located in, IDA PMID:17389686
- ACP3 (acid phosphatase 3): located in, IEA
- GCNT1 (glucosaminyl (N-acetyl) transferase 1): located in, IDA PMID:23027862
- LYSET (lysosomal enzyme trafficking factor): located in, IDA PMID:36074821
- GGTA1 (glycoprotein alpha-galactosyltransferase 1 (inactive)): located in, ISS
- SORL1 (sortilin related receptor 1): located in, IDA PMID:17855360
- GOLPH3: located in, IDA PMID:23027862
- RAB34 (RAB34, member RAS oncogene family): is active in, IBA | located in, IDA PMID:17881736

Further genes annotated to more specific terms (107):
GOLGA8IP, GOLGA8B, GOLGA6B, B4GALT7, XYLT1, TMEM87A, B4GALT5, ST3GAL1, B4GALT3, INPP5E, NSG2, CHSY3, FUT6, GOLGA6D, GAL3ST3, SLC30A5, ATP2C1, GOLGA8A, FUT3, MAN2A1, GOLGA8N, ZDHHC14, CHSY1, APH1A, B4GALT1,
GOLGA6C, GOLGA8K, GALNT2, GOLGA8O, GCC1, ASAP2, GPHRB, PITPNM1, GOLGA8CP, YIPF6, CSGALNACT1, FUT8, GPHRA, ST6GAL1, SLC30A7, GOLGA8R, B4GALNT4, PSENEN, TMED2, GAL3ST4, ST3GAL2, LLGL1, TMEM87B, ST3GAL4, GOLT1A,
SMPD3, ATL1, B4GALT2, ABO, CANT1, TMEM59, CHPF, GAL3ST2, ST6GAL2, HID1, FUT1, GOLGA2, GALNT3, YIPF2, B3GALT6, NAGPA, UXS1, YIPF1, FUT7, GOLGA8S, GOLIM4, GOLGA8DP, CSGALNACT2, SGMS1, MOB4,
FUT4, B4GALT6, NECAB3, GALNT1, SAR1B, RAB21, ST3GAL3, FUT2, MGAT3, GOLGA8M, A3GALT2, COG3, GOLGA8J, GOLPH3L, SAR1A, GOLGA6A, TMEM115, B4GALNT3, CHPF2, GOLGA8T, GBF1, GOLGA8Q, HACE1, NSG1, HLA-A,
GOLGA3, SORT1, GOLGA8H, GOSR1, TMED3, FUT5, SCFD1

GO term: Golgi cisterna
Any of the thin, flattened membrane-bounded compartments that form the central portion of the Golgi complex.
Identifier: GO:0031985
Synonyms: Golgi apparatus cisterna
Parent terms: is a Golgi apparatus subcompartment; part of Golgi stack
Child terms with annotated genes: Golgi cis cisterna (31); Golgi trans cisterna (9); Golgi medial cisterna (10); Golgi cisterna membrane (94)
